Set: Takes cholesterol lowering medication 6177 1
Species: Homo sapiens
Database: Enrichr library UK Biobank GWAS v1
Set type: genes mapped to variants associated with a trait
Resource: https://www.ukbiobank.ac.uk/tag/gwas/

Genes (43):
AGPAT4 USP1 MSANTD1 TRIB1 LPA GCKR APOE SNX5 ZC3HC1 IRS1 FUT2 HLA-C LPL CELSR2 TXNL4B NEGR1 PRELID3B NOS3 RTL9 ABCA6 LDLR ABCG8 C2 ZPR1 PCSK9
TDRD15 MAFB FURIN HNF1A FGF5 IGF2R NPEPPS TM6SF2 STAG1 HLA-DRB5 OPRL1 TCF7L2 HMGCR SURF6 TRPS1 CDKN2B ADH1B TIMD4
